Organism: Sus scrofa
Source: Gene Ontology annotations
Aspect: biological process
Evidence codes: IEA electronic annotation

Genes annotated directly (3):
- LOC100515559 (uncharacterized LOC100515559): involved in, IEA
- GABRA5 (gamma-aminobutyric acid type A receptor subunit alpha5): involved in, IEA
- GABRB3 (gamma-aminobutyric acid type A receptor subunit beta3): involved in, IEA

Further genes annotated to more specific terms (10):
- CLRN2 (clarin 2)
- IFT88 (intraflagellar transport 88)
- KCNQ1 (potassium voltage-gated channel subfamily Q member 1)
- MYO3B (myosin IIIB)
- PAFAH1B1 (platelet activating factor acetylhydrolase 1b regulatory subunit 1)
- PLS1 (plastin 1)
- SLC4A7 (solute carrier family 4 member 7)
- SOD1 (superoxide dismutase 1)
- TSKU (tsukushi, small leucine rich proteoglycan)
- WHRN (whirlin)

GO term: inner ear receptor cell development
The process whose specific outcome is the progression of an inner ear receptor cell over time, from its formation to the mature structure. Cell development does not include the steps involved in committing a cell to a specific fate.
Identifier: GO:0060119
Synonyms: inner ear hair cell development
Parent terms: is a neuron development; part of inner ear receptor cell differentiation
Child terms with annotated genes: auditory receptor cell development (8); vestibular receptor cell development (2); inner ear receptor cell stereocilium organization (8)
